Organism: Homo sapiens
Source: TFLink, small- and large-scale evidence (part 2 of 3)

Targets, continued:
C2CD5, CDKL1, P2RX7, C22orf46P, CCNF, SNAPC2, DEMA1, RAB3D, KLHL27, PRR12, TCP11L1, MRPS6, ACAA2, PKM, PCDH18, DIXDC1, CHCHD4, ZBTB34, MCF2L, TYK2, SUCO, TMCC3, LIMS1, KCNMB4, LETMD1,
ZZZ3, SYT14, NBPF11, RAI14, NEMP1, UBR3, SDHAF2, BET1L, SNX33, FAR2, GPR55, KCNB1, ZNF670, KRABD2, BBX, KLHDC8B, KCNAB3, CDCA7, PCNX4, SUOX, PPIB, AP3B2, MAPK10, ST3GAL1, PDCD2L,
AXIN1, REX1BD, CYC1, PRXL2B, FAM174A, MRPL33, ATXN3, UBFD1, PRR5-ARHGAP8, HNRNPUL2-BSCL2, MYO5C, DGAT2, TMEM263, SLC25A13, CREBL2, MMP1, NIM1K, ABCC5, B3GAT3, MTF1, ADGRD2, AJUBA, FBXO33, RC3H2, TDRKH,
ABCD3, CYB561, HDAC9, SH3BGR, TNNI1, OARD1, B3GNT9, RPS21, RGS19, PAGR1, USP6NL, OS9, SNX3, KRT19, ZNF451, CNN3, SORT1, MRPL9, MYT1, YBX2, POLR3GL, ST8SIA1, RAI1, CAMK2N2, SH3GLB2,
CDKN2AIP, TLR7, SMAD5, DZIP1L, PCNX1, PTBP1, SCHIP1, HS3ST3B1, RABL2B, ANKRD1, STX11, CENPE, RALGPS1, HDGF, EPGN, FADS1, ADK, CNTFR, SEC24B, ARHGEF10L, GIMD1, COL5A1, PLEKHM3, TMEM67, B3GALT2,
SKIC8, DDIAS, ARPIN-AP3S2, VPS35L, PROS1, CCDC9B, PRR7, PROX1, MCC, ZNF770, PSME1, CNIH2, INIP, RGS20, LRP5, LNX1, EPG5, GAPVD1, SURF1, MYO1B, MEF2C, TESK2, DUSP13B, COL9A3, SLC25A4,
ERCC1, TRMT10A, BMPR1A, ZNF205, MYLK3, DGCR8, PTBP2, DYNLL2, PIK3C2A, F2RL2, NCCRP1, BSN, NRN1, CAMK2A, ANKRD13D, TRAJ61, TIMM17A, ZNF737, SLC19A3, SLC9A5, DCTN6, MEIS3, ATG4D, MAP4K3, E2F2,
PEX5, ZNF180, BPTF, ARMC7, HNRNPH3, MLXIPL, PRICKLE1, ANGPTL6, GAN, SUGCT, PCTP, KIF1C, FERMT1, QSOX2, PLXNA2, TRAP1, CORO6, ADAMTS6, SCAF8, DENND5B, GMIP, WASHC3, FAM187A, MBIP, VPS37A,
ZNF562, ARNT2, USP27X, CARMIL1, LAMA4, ATN1, GXYLT1, NRG3, RAB42, PIP5K1A, CHRAC1, GNAO1, NCAM2, SERTAD3, PDIK1L, KLK1, MTR, NPLOC4, CCDC159, KCNK2, PXK, BABAM1, SLC2A11, JUP, CATSPERD,
HES1, AUTS2, MTUS1, PPHLN1, GPBP1, YIF1A, ELF1, FERMT2, TACC2, CFAP210, EEPD1, MACO1, FIZ1, SMARCE1, XPNPEP2, PARP12, DNAH11, MTMR4, RALB, SRI, CCDC88A, TEX50, SETD2, HNRNPC, ZFP69B,
AP4M1, PRPF40B, MROH5, HSPB3, ACTR10, PTPN12, HSP90AA1, SPTAN1, DUSP5, CCDC127, TMEM170B, THBS4, PEX13, CTNNAL1, TRAPPC2, RBM15B, RBAK-RBAKDN, POLL, RAPGEF3, S1PR1, FOS, FNBP4, INTS10, FGD3, WDR18,
NBPF1, TMEM39B, CHCHD5, FGF11, KRT8, AP5S1, TPD52L1, LYPD6B, SON, TRO, ERVFRD-1, CFAP73, STRA6, STX1A, MAGEH1, ESPNL, NOP2, BAZ2A, INO80, MRPL34, MID1, MAB21L2, PJA1, TMEM179B, RSL1D1,
PARP2, GOLGB1, PIM1, MTRFR, VAMP1, BCAN, PANO1, RSF1, PIGW, UTP4, ANK3, PDE3B, SQLE, TMEM52, MTA2, RXRA, ZSWIM7, FABP3, MRPS30, PTPN14, CZIB, PPCS, ODAD4, ZP3, NELFE,
PTK2B, NOL8, QPRT, MRPL41, ADAMTSL4, MTM1, TCF12, OSBPL3, ZBTB24, AP2A1, TRNAU1AP, PIP4K2A, GPR3, PEAR1, GLRX, TTYH2, SLC39A4, MMACHC, ZNF746, DDX19B, MPP4, PIGV, POLR1B, RPP25L, CYB561A3,
NCAPD2, IL19, FBXW7, STK11, KLHL30, ARCN1, SRD5A1, MYADM, RBM3, PDGFRB, ZNHIT1, KDSR, RAC2, ZNF70, NOVA2, ZNF783, TPST1, RTL10, FAABTP, ACVR2A, LRRC8B, ASPHD1, LBX1, SMPDL3B, FXR1,
RNF25, IRF6, CTDSP2, LYPD5, HELZ, CHTF8, TXNRD3, MYG1, JAKMIP2, CLIP4, CTTN, RAB26, CAMK2G, SLF1, AGPAT5, TMEM230, IGLV4-69, TGFBR3L, HEATR5A, PGAP2, THAP10, ATP2B4, AHCYL1, PLXNC1, LIMK2,
STK16, CYCS, HPCAL4, LAMC1, STK36, HIGD1A, MAMSTR, NEK1, DNAAF5, COX11, SNRNP35, UPF3B, FAAP20, AFF1, IFFO1, THAP2, SRGAP1, TMEM198, RDH5, SORBS2, ZNF711, CDH1, TNIP1, RBM20, MBP,
ELOVL4, CIRBP, BTBD10, SGK2, EMC10, ZFTA, SSC5D, HERPUD1, SPZ1, MTTP, DPY30, MGAT4B, COA8, ITGB3, WDR4, ABCB1, SCRT1, ADAT1, CENPQ, GPR173, NCEH1, FAM151B, FIGNL1, BBS12, CDC27,
TOR3A, ZNF408, SESN2, BGLAP, ABLIM1, PAPOLG, TICAM1, UBAP2L, TRAK1, LAMTOR2, RMC1, ESD, QTMAN, RBM4B, RMDN1, MED30, TMSB10, PXT1, SRP68, MAK16, NTMT1, NSMF, FNTB, ZNF396, WDR5,
ACSL3, PARP10, UNC5A, TNFSF13, NUDT3, VMA22, HS3ST5, TSEN54, LRP5L, HJV, SLC66A3, FBXO25, ZBTB35, WAPL, SCD5, TMEM51, VASP, ZNF449, KANK3, KCTD15, PARP16, RIOK2, INTS6, CYLD, C3orf62,
ITCH, UVRAG, ABHD18, NOL3, FAR1, MARVELD1, ARVCF, STPG2, TSTD2, HSP90B1, TRIM41, TNFRSF19, TTLL10, RNF123, MTMR14, C7, DIABLO, CNIH3, EIF2S1, RND2, MOGS, TMEM41A, MYO18B, CHCT1, FOSB,
RPS4X, SCYL2, STAT1, GHRHR, SOCS1, TUFT1, CHKA, HIPK2, ZNF177, PTMA, KIF22, RABGEF1, ACIN1, PC, LMBRD2, TRNP1, MTMR2, HM13, MBOAT7, SBNO2, TRIM59, ZNF860, TRIB1, TUBG2, ITPR2,
THNSL1, POFUT3, ZNF678, ZNF580, APBB3, KIFC3, NAA20, COX8A, UPF3A, HEBP2, TMEM250, MYO5B, PLCH1, CHLSN, MPDZ, CRADD, CCDC190, KMT5A, DDIT4, RHOU, TRIM8, OBSL1, ACE, C1QL1, HAT1,
MED16, ASS1, AMIGO3, RAPGEF5, CIT, MSH2, TSPAN9, RNF139, RYK, SMIM14, CAMSAP2, BCLAF1, DONSON, WDR1, WDR91, PCOLCE, ARID1A, LRRC4C, C14orf180, NECTIN3, LBHD1, PARM1, PHTF1, GBP5, FFAR3,
SRSF3, GMDS, SETX, IMPDH1, MZF1, FOXN4, EVPL, DNAH8, BBLN, IFT172, ECM1, NSUN6, TMEM117, KRABD3, EIF2AK1, GPR108, RANBP3, RARS2, YPEL5, UBAC2, NEIL2, CCDC9, OGA, F2RL1, SLC7A11,
PLCL1, GABPB2, CP, TMEM184C, NIBAN1, MTHFSD, ARG2, SMIM13, ZNF140, BAG4, ZSCAN31, ACTR5, MTA1, UBE3A, APIP, DORIP1, FOXK2, OXCT1, GRWD1, ANTXRL, GUSB, CIB2, NECTIN1, CCDC150, TPCN2,
SYNGR2, KIAA1191, TTL, FGD2, SHCBP1, CPLANE2, DCTN3, KIRREL2, STX3, SOBP, BEX3, NCOA7, SAE1, ALKBH2, CLCN2, B3GNT4, KLHL8, UNKL, KCTD3, PTCD2, TRIQK, MRPL38, ABCB10, CUL4A, MIEF1,
ARID3B, LRRN3, SLC15A4, FGD6, RAB14, IL17RA, TRAJ48, PLD3, PCGF2, CHP1, ZFHX2, USHBP1, LDLR, IGBP1, SPAST, USP32, PSMC4, GIPR, IFI35, TXNRD2, TSEN34, PGPEP1, CALR3, PKD1L2, CYP4F12,
PRR36, BPNT1, PEDS1, HES4, GATM, GSTA4, ZNF680, PIKFYVE, KCTD17, TYSND1, GADD45B, RAB30, SLCO4A1, VCAM1, CENPC, GPI, STIM2, HSD17B8, TRAFD1, COPS3, PDE4D, PCK2, EEF1AKMT1, PRKCB, SERPINE1,
SKA2, FBXO8, HSDL1, THADA, SPINDOC, TRNT1, MED4, PDE11A, RANGRF, KCNH2, NAA50, CIZ1, C3orf38, LAMTOR5, PRDM2, RCC2, PLOD3, GABARAP, MT1X, SHBG, IRF2BP2, SMKR1, DOCK6, GATAD2A, PCIF1,
STX10, CNTNAP1, TFAP2B, CCNL1, KAT14, IL7R, MARCHF3, RPS6KA5, ARPIN, NUP37, FBLN5, ASIC4, SH2B2, WDR76, DTL, SLC39A14, TSACC, DCAF17, TRIM52, TP53BP1, PNRC2, PCCA, RCC1L, E2F4, RFC1,
ZNF639, FAM3C, POFUT2, SAMD13, TESMIN, OLR1, SRRM4, PICALM, YBEY, SCN1A, OGT, PNO1, VAV2, RFESD, STX5, TK1, LFNG, LMO7, AP5M1, FUBP3, RAD51, ARHGAP26, PCYT1A, CALM2, POU6F1,
GPR21, ARMH1, TIRAP, CNBP, RPL26L1, FBXW8, CHCHD6, NRN1L, MFGE8, ZNF182, LPXN, LRP3, CLCNKA, AGPAT2, DPYD, UCP2, TPGS1, ATG10, LIN54, KAT7, SNRPD2, MYRIP, GCNT1, ZNF497, ANXA11,
SCAMP4, TEN1, NDUFV3, SRFBP1, PHYH, CIPC, ANAPC10, ASMTL, TSNARE1, MIDN, NCKAP5L, LCN8, SLC12A8, SCRN3, DNAJC5, SDK2, FNDC5, TRPM7, HECTD1, SGO2, DNAAF3, KICS2, FBXL16, RGS5, ZNF674,
TXNDC9, PTGER2, GBE1, ASPDH, ZFP2, SUPT3H, DNAL1, NOMO1, COX10, TOM1L1, BAMBI, SKP2, PCBP3, APLN, AQP10, ZCCHC4, EEFSEC, CIC, ZNF791, BSDC1, SYTL2, HACD2, DENND4B, PDZD11, IPO9,
ZNF804A, MORC3, RADIL, CCDC90B, ETV3, TNIK, PBX2, XRCC6, CACNA1B, FGGY, BAG5, CEP83, YOD1, FICD, AIM2, FAM50A, SV2A, NRBP1, CARD8, TBCB, ZNF33B, EXO1, SCD, FARSB, CD44,
CBR1, SPNS3, CHRNA1, C4orf51, OSTM1, CUTC, GOLIM4, PAXX, COL12A1, POLD2, DENND1B, TENT2, RAB10, KLHL12, FLRT3, SEC63, ESPN, ABHD4, TMEM97, TPM1, SNPH, TAS2R1, RNF166, RAD23A, RASL11B,
COQ10A, MYT1L, MFAP3L, SP7, GAP43, RUFY2, ZNF212, ETV6, FAHD1, GDE1, ARHGAP4, DDOST, NARS1, ST3GAL6, CALHM2, ARRDC2, SFR1, NALF2, TREX1, EFHB, FNDC8, SMARCC1, HSF1, UTRN, REEP6,
GLRX5, TPGS2, POLR3D, NCBP1, SVIP, TRIB3, ZNF821, ZNF384, AFG3L2, OTOF, OAZ2, INPP1, KCTD18, PPA2, MATCAP2, FANCC, BCAT2, CDK15, GAL3ST1, GPT2, KNTC1, TRMT10B, EEF1D, TRAF6, VPS29,
PHF19, GSK3A, UBE2W, FXYD6, UBE2F-SCLY, RPL39L, KIAA0319L, TAOK1, MSMO1, FAXDC2, CNOT2, SH2B1, BRI3, FNIP2, ZKSCAN5, DNAAF8, HR, TAMM41, PIAS4, MPND, CACNA1C, PPM1K, PPP2R1B, ZNF14, EGR3,
SVIL, SMOX, ODR4, MGAT2, CCDC30, PCMTD1, HELQ, EXOSC10, HCFC2, TBC1D16, BMPR2, KANK2, ATP6V0B, LRP8, AARS1, DUSP16, CTSC, GDPD4, MBD2, LARP4, MTIF2, SETD5, LGALS3BP, PCDHAC2, CUX1,
DLAT, FKBP1A, CNPY3, TSR2, KIAA1549, PLEKHH1, APRT, CNPPD1, CADM2, CYB5R3, PLIN4, ZNF646, RAB34, RCOR1, DYDC1, ALOX12B, MCRIP2, SEPTIN2, SHB, BCAP31, PDLIM5, PDS5B, ALG8, ADAM15, PGF,
PPM1J, SLC35A4, ORC6, HLF, GAS7, SPG21, LHX4, PGAM1, LPCAT1, ZNF438, GAS2L3, ZNF383, SF3A3, IMPACT, GNB1, GTF3C2, ZSCAN21, DDX21, CBFA2T3, HTR1D, AP2B1, CAMSAP3, PRKACB, NFS1, CIAO3,
FLOT1, SCAMP1, SNRNP48, NDUFS3, MRPL17, CHRND, SUMF2, EFEMP2, OGDHL, RAB6A, DYNLT3, OXTR, ZC2HC1C, INTS11, ANGEL1, RPS20, MSRB1, PPARA, FRMPD1, ADAT3, PTPN4, WASHC2C, SLC25A38, CARINH, TLX3,
SNX16, PCBP4, NANP, DAB2IP, PLCB4, C3orf22, ALK, HSPB8, H2AC20, HPS4, MGME1, ZNG1C, DHX33, RBX1, IFITM10, BZW1, TRIM25, NFAM1, PEX11G, SLC8A1, UNC79, ADCY3, SNX25, CSMD3, ZNF23,
AKR1A1, DUS3L, PDE7B, STOM, ST3GAL2, EFNA1, CHI3L1, C2orf76, POPDC2, ANO8, BTG1, CAST, SYNM, TAFA4, METAP1, RSPH14, LUC7L2, CDR2L, SIRAL2, ZNF865, ARHGAP28, RPL7A, SLC44A2, COASY, ZDHHC23,
HSDL2, GDF15, B4GALT6, CRTAP, KDM5A, LNPEP, PPM1G, KLF3, NDUFC1, ZNF536, BTBD7, CHD1, OBSCN-AS1, EMILIN3, LAMP1, IFNGR2, INSM2, MRPL27, IGLV6-57, APLP2, RBAK, TMEM127, SNX29, CD164, TMEM181,
AQP1, RFX5, ALOXE3, ZNF554, SPRY2, SHC4, ARHGAP42, CFAP97, RABEPK, CTCF, AMBRA1, ZNF37A, GADD45GIP1, HPCAL1, COCH, IL13RA1, URGCP-MRPS24, GPR39, TANK, TDG, TMOD1, RBM26, CNTN4, ALPK2, LRP11,
CFAP97D1, CORO2A, ADCY6, OTUD7B, VRTN, CT62, CCDC62, BSND, ATP4B, KCNJ10, TIMM13, SCN3B, SGK3, RAD52, ZNF622, NSMAF, LYPLAL1, WDPCP, DOCK8, CDC14B, PDCD1LG2, IDE, SUN1, ZNF74, CHMP4B,
ALDH1L2, GPS2, CCDC126, PDGFC, PDZD2, GYG1, GOLM2, UPP1, WNT7B, RPL5, CYTIP, ATF2, STRADA, DTNA, TEX14, MAZ, FAM163A, SHISA4, WDR43, CDK1, NUP188, MOGAT1, CBX8, FBXO44, EIF1AX,
MAPK8IP3, ZNF516, TSC22D1, SLC12A1, BOP1, ANTKMT, TRAPPC14, IGSF3, FOXO3, ADGRF2P, HCST, SLC30A7, EYA4, EMP3, ABHD12, POLR3A, BLM, CYB5D2, SESN1, GLS, NRSN1, PHYHD1, FASTK, GLMP, UPK3BL1,
NAT14, TUBA1C, E2F7, PCGF5, IMPA2, NFE2L1, ZNF333, KCNT1, RPL12, PPP1R26, SLC15A3, SLC20A1, KRT15, RAPGEF4, FBXO22, DUSP8, TUT7, ATP6V0E1, RCN1, COLEC11, TTF2, PDE3A, AIFM2, MNAT1, GPX4,
SAMTOR, TENT4B, ELK4, IL2RB, BLOC1S3, RHOG, INSIG2, NDUFAF1, LCN6, RRAGC, TMEM18, TEX30, SYNGR4, CAPRIN1, HDAC1, AKAP8L, CFAP157, ARL6, FKRP, CPA4, FAM50B, ACYP1, DCTN5, ASL, CEP57,
MGLL, GPR157, S100A6, GPC3, DYNC2I1, GCSH, CHRNE, WIPI1, PRDM8, BCL2L12, AP1G1, ANXA2, TRMT61A, ALDH3B1, RPN1, GCFC2, ANKH, ADD1, GATAD1, PUS10, TWF2, SIRT6, ID3, ILF3, FTO,
PLD2, ADAMTSL2, RHOD, C1QTNF6, RELCH, NR0B2, CCP110, CYRIB, ERLN, IFT20, IGSF9B, GSTP1, FKBP1B, OSBP2, HOXD3, DNPEP, MTX1, EXOC2, USP38, ANKRD24, TXNDC11, LRP12, CDKN2A, MBNL3, SCARB1,
S100B, CLIC4, SPA17, NUFIP2, RP9, TKT, KCNF1, POLR3G, SSNA1, RAB20, LRBA, FAM193B, SORBS1, KNOP1, ZNF423, STYXL1, PPFIA1, BCAT1, PRCP, LLGL2, ACTR3, MARCHF6, CNIH1, ADORA1, SLC16A13,
PDXP, METTL27, ELF2, SCARA5, HAPLN3, ZMYM5, BRPF3, SGSH, TEX261, MRPS18C, DYNLT2B, DNAAF9, DNAJC28, L3HYPDH, MRPS17, MTIF3, PCDH9, DKK2, MRGPRF, DEPP1, CHPF, CYBA, NOP56, ZNF260, PDCD11,
FASN, PPP1R14B, TMEM123, PCSK5, LAPTM4A, LRRC8A, BUD13, MRFAP1L1, LIN37, MEOX1, LEMD3, POLR2J3, DGAT1, UACA, EXT2, SFTPB, COQ2, EXOSC2, ANKRD27, MDH1B, PCYT2, PLPBP, MLLT3, CDC37L1, HECTD4,
NOC3L, TDRD3, MARCHF10, GPR68, LAT2, SERINC3, GRID1, ARPC5L, KSR1, SLC25A12, ADAMTS17, CENATAC, JRK, TRIB2, SEMA4A, SATL1, RBP1, ZBTB37, ABTB2, ERVK3-1, UNC13B, NDUFV1, GAREM2, AKT2, UBE2Q2,
PHAX, PSME3IP1, SLC11A2, NUP210, EIF4G2, PIGF, SLC35G1, EZR, RASSF3, WIPF2, NHLH1, VPS9D1, RPA3, CLASP2, KMT2E, SORCS1, TBC1D9B, C4orf36, PWP1, COX17, CHIT1, SNX11, P3H3, FNIP1, MYLK,
TNNI3, TMEM178B, ECHDC2, ITGBL1, GALNS, PRELID2, EDN2, BTBD9, TRPM3, TGFB1, NMNAT1, EMILIN2, ANKRD49, GPHRB, PRPF6, BICD2, TINAGL1, STARD9, TPRKB, DNAJC25-GNG10, ACAD8, ALDH1L1, AHCTF1, RAB3IP, ZNF485,
GATA3, MRPS11, IQCK, TRAPPC3, NEU4, DYNC1I1, ADAMTS12, IFITM3, KCP, REV1, RETREG2, VEZT, POMT2, ZNF721, PFN2, USP31, TYW3, RTN4R, IFT140, FN1, ZNF195, PRADC1, EXOC3L1, INKA1, ABHD11,
RNF215, CIB1, DNAJC22, WBP4, CACNA1G, EEF1E1-BLOC1S5, CHURC1-FNTB, PYGL, STARD4, RAN, RGP1, DOP1A, TRAIP, PPP1R9B, LAG3, FBXL7, UBE2Q1, PGBD2, ARFGAP2, HEY1, CENPI, CDIP1, CD151, LPCAT3, PTPRS,
FIG4, EFCAB14, MED25, ERBIN, ATP6V0C, ERCC5, WNT5A, PCNP, DPY19L2, SCG3, TAF3, PYGB, SDC1, LDLRAD3, RETREG3, IGDCC3, E2F1, SPTSSA, NDST1, EIF3E, PKP1, VPS11, ANXA2R, HLA-DMA, PRTG,
CNTROB, CDC42BPB, NFKBIZ, BCL2, ELOF1, TGIF1, TGIF2, GCLC, MRPL32, SIN3A, ISL2, NSUN3, TMA7, KIAA1755, SPAG9, IL17D, RPS19, FGF18, AVPI1, ACBD6, NFRKB, DUSP4, LINC02898, RIPOR1, ADGRG6,
SARNP, GIT2, TRIM33, SFSWAP, PRSS3, KIAA0825, TMEM130, TTC39A, ZNF789, RWDD4, NR6A1, TAF6, PHKG2, SNX21, COL4A2, TP53INP1, FBLN2, ING3, ABCA12, SFI1, TMEM80, OAZ3, CEBPE, PARP9, BYSL,
NPM2, WHRN, TFB2M, NKPD1, IL5RA, ARK2N, ZFP30, FAF1, MATN2, EEF2K, FBXL22, PHKG1, PNISR, RAP1A, USP15, ATP6V1F, CAMK2D, MYO3B, ADGRL2, MRRF, ARL14EP, ST6GALNAC2, GRIA4, FGFR1OP2, GTPBP3,
ANKRD2, SAMD11, COX5A, INSM1, ZNF568, AP5B1, SLC35E2B, VSTM2A, RPL26, PRKAG2, SBDS, EIF2B4, RWDD1, ZNF416, TTLL7, NXPH3, INPP4A, NIPA2, GTF2H2C, CD81, EHBP1L1, CCL26, METTL25, UQCRQ, RABGGTB,
MFSD8, FTL, CDH6, DSE, ASPH, URI1, PCCB, FSAF1, CDK5, ENTPD6, PNKP, CENPV, PAK5, PFKFB1, ADAP1, SYNE4, KIF16B, ENKUR, ALYREF, TBK1, HDAC3, TRIM29, ZNF829, NSL1, MAP3K4,
BAIAP2, API5, GPR37L1, ADA2, SLC22A11, SPATA24, MYO10, PPP1R12C, GCH1, CAPS2, DPF3, NDUFS7, SGPP1, PPP1R35, FHOD1, BTBD6, RHBDD2, PIR, MME, RIDA, BOLA1, PLPP1, GINS4, CABP7, WDR47,
CCDC71L, POLR2H, KXD1, MKKS, PLXNB3, SPRY4, CENPH, NOMO3, SEMA3C, HNRNPA0, EHD3, RIMS2, PAH, ADHFE1, NME7, EFNB1, DNAH6, UBN1, RPS8, TMEM147, RNF138, GGA3, VDAC3, ETFDH, DYRK2,
BRD3OS, ARL8A, SZT2, D2HGDH, SLC35D1, ABCB8, KLHDC4, CYTH3, CCDC77, RRM2B, ZNF608, TMEM248, RFFL, MKLN1, ZNF25, EFNB2, P2RY6, DENND3, ZSWIM4, NMRAL1, EIPR1, MARCHF9, PARP1, PMM2, UBA1,
GNA12, TAF2, MINDY3, DLX5, PIPOX, ZNF557, STAC, EMC3, GPBAR1, TRIR, NT5C3B, RFK, TBC1D13, DDX46, TEDC1, ALDH7A1, RNF7, ATG12, KCTD6, ARL6IP5, ASPSCR1, NLRC5, DMTN, PPP2R2B, UBQLN2,
PYY, LRRC17, ZNF66, SEPHS1, ACKR2, PTPMT1, CFAP96, EIF2S3, TXNL4A, FBXO30, POP1, KLHDC7B, MAFK, NAXE, TTC12, TNNT2, ATPSCKMT, DCUN1D3, AEN, SLC35E4, SWAP70, RSAD2, NAXD, AGAP3, ABCA5,
POLR3B, VEZF1, LSM5, RIGI, RBM23, USF2, MTHFD2L, CYTH1, SRRM2, NEK8, PDCD2, NF1, NCDN, ABL1, MAPK1IP1L, OMA1, LMNA, TMEM255B, TPBG, TMEM63B, TAF8, ITGAV, LUZP1, CBX6, PIK3R2,
XRRA1, ADAP2, DST, GOSR2, ENAM, NRP2, RPS6KC1, RABIF, ENAH, CRABP2, JPH4, CYB561D1, CCDC32, ACOX1, DSCAML1, PIGQ, IPO4, GRINA, FYN, PDE12, TTI2, CASTOR3P, MAP3K5, TRPC1, ATP6V0D1,
GOT2, POLR1D, TRMT61B, CHRNA7, ABCE1, NOTUM, LAMA3, SEC24D, EZH1, SH3TC2, RBPJL, FASTKD5, CRISPLD2, ATP6V0E2, TAF13, GTPBP2, ICAM2, ZNF843, OSBPL6, FH, MGST1, SLC28A1, SLC7A5, ZNF57, ABCC8,
SBF2, CHMP5, PITPNA, AMDHD1, TRA2B, VAX2, TLNRD1, AP3M2, ZNF148, KLHL11, DCTD, MANEAL, MAN1C1, MICOS10, SLC41A2, SMPD4, PACSIN2, NRROS, IER3IP1, SEPTIN12, TXK, CAD, ALDH6A1, DBI, CCAR2,
CRLF3, TRIP4, SMG7, CDIPT, PRMT5, TYMP, TANC2, RPS6KB2, AIG1, AP1M1, SPRYD7, SKA1, CRKL, CD2BP2, CSNK2B, PLPP3, RAB18, PIK3R3, GULP1, ADD2, DENR, KRI1, CIRSR, ZNF106, PEX6,
MTSS1, KIAA1328, MED12L, MORN2, DEF6, ATRAID, SH2D3C, PTGES, LRMDA, RSRC2, CFAP221, LRRC45, MB, LCORL, PPFIA3, PSMG2, CCDC106, CCDC93, NRP1, VOPP1, FOXN2, ARID1B, CORO1C, PPP1CC, MAP3K13,
FUT6, FXR2, SPPL3, THAP4, NOL11, DNAJB9, NIPAL1, DPYSL5, GSN, BBS9, KMT5C, STIMATE, GTF2I, REXO5, ZNF20, EIF4A1, S1PR2, SPSB4, NUDT4, ASF1B, TRIM65, TGDS, TGFB2, SPECC1L, TLR5,
CALR, ZNF571, WDR7, MINK1, C9orf72, NUCB2, BZW2, TBCEL, MIOS, NREP, GRK5, E4F1, ZBTB40, RHBDF1, BBC3, CCDC83, KLHL42, SSH1, CD40, FPGS, ZNF704, PLRG1, WRN, IGF2BP1, SOS2,
MRPS35, LDAH, FIS1, CREG1, KAT2A, GPR176, CTC1, PCDH17, C11orf91, SYNC, RPP25, MLX, DDAH2, RDH14, NIPSNAP2, PHLDB1, SARAF, SLCO5A1, CAPZA2, SHF, EHD4, AVL9, SUSD6, C1RL, CD320,
DNAJC3, ZNF780A, ICMT, PRMT7, MAPK8IP1, ESAM, SLC51B, UBAP2, HHAT, SPATS2L, MRPL40, SLC25A24, BATF2, FAM86B1, VPS45, ZFAND2A, PXMP2, H2BW1, TTC19, CPEB2, TMEM37, MCM7, NFKB1, DRC10, MAPK14,
TMX4, ATP5MJ, ADAMTS9, ATP8B3, TRIO, SORD, BCL9L, KCTD1, DOCK5, MAN2B2, ARHGEF17, NSUN5, HOXC10, GMPPB, SLC35G2, ZC3H7A, NDUFB9, ATP11B, TRIM46, MTHFD1, BCL7B, CTDSP1, TM7SF3, HUNK, CSNK1G2,
TFPI, POLN, DAO, WDFY3, APEX1, ZNF655, CLEC11A, P3H2, MYMX, TCIRG1, TBX6, RO60, RGL3, RFX1, METTL8, BMP1, DACT3, CPB1, GPR148, UBAC1, DISP3, CDH22, CUEDC1, LHPP, BTG2,
CFLAR, SWT1, ZNF511-PRAP1, GRSF1, HYOU1, TMEM63A, ST3GAL5, STARD5, LYN, EIF4B, COPZ1, TMEM120A, MON1A, NFE2, PRPF18, ZNF506, PLEKHG2, TOGARAM1, PMS1, EOLA2, HSPB7, MPPE1, SLC7A1, ARFIP2, MVB12A,
APPL1, CTPS1, OCEL1, HIP1, BCL9, ADAT2, GPS1, RXYLT1, ISOC2, ITSN2, EIF5A2, WWC1, XRCC3, ALKBH6, LAMB3, GABARAPL1, RPP38, VWA1, EFCAB7, NLN, IL13, VARS1, AP3D1, H4C1, PPP1R8,
NRCAM, ORMDL1, ZNF564, CMSS1, RAB11FIP1, UBE2N, B4GALT5, SPATS2, NAALAD2, DCDC2, UBA2, TRAPPC12, USP2, FHL3, MLLT1, C2CD2L, OLA1, TRERF1, CSMD1, ZDHHC21, RHPN1, GPER1, SUFU, GPCPD1, KCNJ5-AS1,
RNF111, SEC14L5, PEPD, TMEM232, ACTA1, RAVER2, TES, GLE1, SURF4, ZFTRAF1, NDUFA8, ZNF326, TERF2, VASH1, TRMU, FGF1, PUS7, CDC34, PPTC7, CALM1, EPHB2, PSMD1, CRIPT, TRAJ3, BIRC6,
TICAM2, USP10, TBC1D8, MAGOH, PCDHGB4, COX6A1, CTBP2, SAMD15, CYSTM1, MACIR, DAD1, UTP14A, SLC9A8, SYNE2, FCSK, ACTB, SPACA6, UBE2D3, SLC2A4, HEXD, KCNG1, SYT3, LRCH4, MOB1B, DEDD,
HDDC3, NDUFAB1, VPS36, CDC14A, ZBED11, SIKE1, C8orf58, CEMP1, GCN1, TBC1D20, HAND2, IFT57, GRIK3, REXO2, TSEN15, MIOX, IP6K2, SLC2A4RG, EDRF1, B4GALT7, RPL3L, FHIP1B, WDR62, EFR3B, CSF3R,
MTSS2, CLYBL, PPIL2, PIN4, VPS50, VPS37B, STAT3, BNC2, UGP2, NLGN2, PDSS2, TAF4, ATF6, APOL6, ZMYM2, HIF1A, SNAP47, SUV39H1, PHYHIPL, SEC22A, SPP1, CLBA1, AGK, ZNF682, CPA1,
COLQ, ECHS1, QSER1, DESI1, B4GALT4, SCAND3, ISOC1, PLIN5, BLTP2, TMPPE, RNF187, KCNIP4, CATSPER1, TCF3, CBFB, B3GALNT1, ZNF850, DMAC2, TGIF2-RAB5IF, TUBGCP3, FHIP2B, FBXO41, IBA57, ATP5MF, ARHGDIA,
FCHO2, DUSP22, RCOR2, CACYBP, METTL24, NUDT17, ATP2C1, DOT1L, VANGL1, KLHL32, LYRM1, KCNG3, TEAD1, LTV1, MTX2, MMS22L, ENPP2, AKAP8, KIZ, KIF11, FEM1C, CLN6, PRRC1, PPP1R12B, RHOQ,
SYNDIG1, FMO4, GPANK1, CDC42SE2, PRMT3, ZSCAN23, DLG1, TSGA10, HNRNPUL1, PLLP, DDC, ELOC, FAM107A, AHSA1, FIMP1, ZNF491, C8orf44, SLC66A2, OCIAD2, FKBP2, TTLL1, SEMA6A, ZNF354C, SLC25A16, NUDT4B,
PDHB, SCO2, SIX4, RPS6KB1, MED14, ARMC5, NECAB3, EEF1AKMT4-ECE2, ATAD2, GMCL1, MAP3K20, DGKQ, TRIM62, CNOT3, THOC6, RPL27A, GEMIN8, ATP6V0A2, APOC3, SMAD6, KCNK6, TNS2, AAAS, ALDH1A1, MSANTD3,
FAM110A, TRMT6, ZBTB25, SLC16A10, ECT2, UBE2O, PTPN21, KIRREL3, GEM, DOCK1, CAGE1, FBXO31, C10orf90, CMKLR2, EIF3B, RAB5IF, CASC3, CDCA4, TTLL6, SNX17, SLC25A28, SH2B3, TIGD7, SH3BGRL, INF2,
EIF3M, DTD1, STX17, STAT2, TNC, TOR1AIP1, TMOD2, DDX27, FZD3, IKZF5, MAP3K11, DNAI1, MAN1A2, AAMDC, LIAS, COQ9, DHRS1, TCOF1, ZNF320, DCLRE1B, TAF5L, MCM8, QSOX1, RAB27A, OGFOD2,
GOLGA7, TRIP13, POLE, DCTPP1, JMJD8, LRRC59, DEPDC1B, ZNF620, OVCA2, PSMA1, ASAP1, ZNF114, PLPPR5, STXBP5, SLC44A1, DKK4, RILP, ZFYVE27, CHD8, SLC22A5, SPATA17, JAM2, OAF, NAA40, GALNTL5,
FRRS1, TBC1D14, CIAO1, HMGCL, JPT2, GPNMB, EIF2B2, DNAJC18, AP3M1, ITM2C, CGGBP1, IDH1, POR, ALG14, FRA10AC1, LCTL, TMC7, TRMT11, PYGO1, MYBL2, GPN1, AKT1S1, FSIP1, COX14, MCM6,
CDKN2B, HSPA2, STK17A, CARS1, ANGPT2, MTMR11, ATP6V0A1, MSLNL, ALDH1A2, BCO2, VKORC1L1, TUBB4B, CENPM, TRIM2, CNOT11, INSRR, MCUB, BMPR1B, NDUFC2-KCTD14, CLIC2, SRRT, ELAVL4, RNF144B, ZNFX1, TBX3,
PUM1, FBXO42, JAKMIP1, PRPF39, RFX2, EPHA6, SLC25A25, DDAH1, DDIT3, DRGX, TAS2R41, SRRD, ARL6IP1, CENPT, PLXNB2, MAX, ATG16L2, PRAG1, SYAP1, CLDN5, P4HB, ECE1, DAAM1, VPS4A, NXPE3,
PITPNC1, HSPA13, CDK5R1, ZDHHC14, GRPEL2, RNF40, GALNT13, EBPL, FAM161A, PLEKHM1, ALDH1B1, CHADL, CCS, NBPF9, INCA1, PANX1, NAA25, KREMEN2, DNHD1, PCDH10, MORF4L1, MLF2, SELENOF, ZNF277, MED23

Transcription factor: TWIST1 (twist family bHLH transcription factor 1)
